GO term: gap junction assembly
Species: Sus scrofa
Database: Gene Ontology annotations
Description: Assembly of gap junctions, which are found in most animal tissues, and serve as direct connections between the cytoplasms of adjacent cells. They provide open channels through the plasma membrane, allowing ions and small molecules (less than approximately a thousand daltons) to diffuse freely between neighboring cells, but preventing the passage of proteins and nucleic acids.
Identifier: GO:0016264
Parent terms: is a cell-cell junction assembly
Aspect: biological process
Evidence codes: IBA biological aspect of ancestor; IEA electronic annotation

Genes annotated directly (4):
- GJB2 (gap junction protein beta 2): involved in, IBA; IEA
- GJC1 (gap junction protein gamma 1): involved in, IEA
- GJA5 (gap junction protein alpha 5): involved in, IEA
- GJB6 (gap junction protein beta 6): involved in, IEA
